Organism: Homo sapiens
Source: Harmonizome dataset HMDB Metabolites of Enzymes
Set type: metabolite
Association: protein-metabolite associations by manual literature curation
Measurement: association by literature curation

Genes (34):
- APOA1 (apolipoprotein A1)
- APOA4 (apolipoprotein A4)
- APOA5 (apolipoprotein A5)
- APOB (apolipoprotein B)
- APOC3 (apolipoprotein C3)
- APOE (apolipoprotein E)
- CD36 (CD36 molecule (CD36 blood group))
- CEL (carboxyl ester lipase)
- CES1 (carboxylesterase 1)
- CETP (cholesteryl ester transfer protein)
- CPT1A (carnitine palmitoyltransferase 1A)
- CPT1B (carnitine palmitoyltransferase 1B)
- CPT2 (carnitine palmitoyltransferase 2)
- DGAT1 (diacylglycerol O-acyltransferase 1)
- DGAT2 (diacylglycerol O-acyltransferase 2)
- LIPA (lipase A, lysosomal acid type)
- LIPC (lipase C, hepatic type)
- LIPE (lipase E, hormone sensitive type)
- LIPF (lipase F, gastric type)
- LIPG (lipase G, endothelial type)
- LPL (lipoprotein lipase)
- MGLL (monoglyceride lipase)
- MOGAT1 (monoacylglycerol O-acyltransferase 1)
- MOGAT2 (monoacylglycerol O-acyltransferase 2)
- MOGAT3 (monoacylglycerol O-acyltransferase 3)
- MTTP (microsomal triglyceride transfer protein)
- P4HB (prolyl 4-hydroxylase subunit beta)
- PLB1 (phospholipase B1)
- PNLIP (pancreatic lipase)
- PNLIPRP1 (pancreatic lipase related protein 1)
- PNLIPRP2 (pancreatic lipase related protein 2 (gene/pseudogene))
- PNPLA3 (patatin like domain 3, 1-acylglycerol-3-phosphate O-acyltransferase)
- PNPLA4 (patatin like domain 4, phospholipase and triacylglycerol lipase)
- SLC27A1 (solute carrier family 27 member 1)

Gene set: TG(15:0/22:5(4Z,7Z,10Z,13Z,16Z)/22:4(7Z,10Z,13Z,16Z))
Link: http://www.hmdb.ca/metabolites/HMDB43618
